# KDM6A (lysine demethylase 6A) (part 1 of 4)

Organism: Homo sapiens
Source: TFLink, small- and large-scale evidence

Targets (12572):
POLD2, NEDD8-MDP1, METTL1, BCAS2, WWP1, MOB1A, COMMD8, MTPAP, LRP2BP, PDRG1, TUBG2, MNMIP1, CDK7, CA13, DRC8, EFTUD2, NEMP1, LMO7, HLA-DMA, SLC25A15, RND1, FLCN, SH2D7, INF2, PDIA4,
PRSS23, ENOPH1, GLE1, NME6, ARSG, ZNF821, RBBP7, ARMH1, MZB1, LTO1, LIG3, PISD, LOC100505841, ROBO1, STK24, PDZD2, RBM18, RAD18, CTBP1, ZNF154, FAM133B, PSIP1, UBN2, FKTN, PMP22,
ELP2, FOXC1, HSBP1, UBE3C, AFG1L, VPS50, MBD5, ZNF559, STAT1, TRIB3, CYS1, LRRC40, ARHGAP10, DUSP2, FBXL9P, HSPA4, WDR97, RXRG, SCRT1, IBTK, FIGN, ZNF718, XXYLT1, TNFRSF8, TYW2,
D2HGDH, MIS18A, UBFD1, DIS3, RGS14, BBIP1, PXT1, BRDT, YWHAE, NR1D1, DZANK1, TAFA5, MIEF1, YTHDC2, NAGA, HCFC2, CNIH3, ICA1, PKHD1L1, CBX5, HEBP2, ARHGEF18, STK38, ICMT, DDX56,
CCND3, STX19, ARL13B, B4GALT4, BTRC, MELK, ACER2, MYO1A, PMM2, PA2G4, C18orf32, MON1B, TRIM21, ADAT1, VPS25, CIRSR, BRINP3, KMT2E, ZNF41, EIF4A2, MAPRE2, GGACT, GOSR2, SLFN5, PALD1,
PUS7, MADD, SEPHS1, TM4SF1, ZNF74, POLE2, VAT1, APOL1, ZNF283, SEMA3G, ZNF101, CLDN7, GSTP1, POLR2C, TAF2, TMEM185B, SUSD3, RIPOR2, MITD1, TIMM17B, IGLV1-51, CLN3, NAA80, PFN1, CSKMT,
RAPGEF6, SLC2A11, PDE10A, PRR5-ARHGAP8, DENND4A, TOMM34, DDX39A, SLC25A44, MKNK1, AAR2, VPS37D, DDX31, RALYL, TIMP1, CXADR, HERC3, KLF2, UBE2J1, PRMT1, MAML1, GNPAT, ST3GAL1, NDUFC2-KCTD14, LCN12, PNPLA2,
DUOX2, MIOS, FBXO10, TRPV2, SERPINA1, MRPS22, CACNG5, RERGL, ADAM9, OSGEP, TOM1, GEMIN5, LDLR, GAS6, VHL, ASPHD1, TRIP13, APEX2, DLC1, SH2D6, NGDN, WBP11, SLC39A7, ATXN7L3, KDM5B,
JADE1, C1QTNF1, AMER1, TMEM255B, ZFP91, USP34, ZNF256, PRELID2, CELF2, MARK3, PTPN12, DNAI7, STK17A, NOX4, CBX6, ZNF224, GPR17, TUBB2A, PHLDB3, LARP4, SSU72, VAMP5, ANKRD40, EMID1, AP5M1,
LPCAT4, C17orf75, WNT3A, TMEM123, PURA, ZKSCAN1, MREG, PCSK1, FAM149A, EEF1E1-BLOC1S5, CEBPZOS, SUN1, PLCB4, ZNF354A, SLC25A1, VAMP4, SLC18B1, YWHAG, TMEM221, C1orf216, ATP13A1, PLBD2, HLA-DMB, USP39, DBNDD2,
SMIM29, SCLY, SASS6, BTG2, LONP1, FNIP1, HOXC10, IL6R, EFCAB6, CEP112, ADRA2A, ZNF689, WDR81, PRKD3, SYNM, METTL4, GLYATL1, DALRD3, PPIH, INPP5J, SUMF2, ZNF165, ORC5, STN1, FTSJ1,
SNX3, RAB18, TMED2, GPR162, FOXD3, KRTAP12-3, KRTCAP2, CEP350, CACNB1, TMEM139, CLEC4D, UXS1, NOA1, DGKQ, CHMP6, NUMA1, LYPD5, GSN, NCBP1, SNTG1, CSTB, RASSF1, ITGA2B, AP1B1, H2AZ2,
EPO, TMEM14B, SCNN1B, PKMYT1, DNAL1, GGCT, NR2F6, MKS1, WASF1, BRK1, TLCD3B, LSM7, PHETA1, RPLP0, ZC3HAV1, PDLIM4, ARMC8, MYDGF, BBOF1, LCMT1, NECTIN1, MLH3, CCDC102B, GLI4, MINDY2,
HMCN2, TRAPPC6A, HP, NCAM2, BRD3OS, NOCT, CHCHD1, UQCC5, MAD2L1BP, HSPA1L, STX16, RC3H2, FHDC1, EWSR1, ATP6AP1L, TPP2, ANXA6, WWTR1, ARPC4, SLIRP, BICDL1, MN1, ZNF652, REG4, GPC2,
ZNF219, SPIRE2, BTF3L4, EXOSC1, WDR73, HIKESHI, ANO10, PGBD1, RPL3, MAP2K4, GNAZ, RAB31, SLC22A31, ATP10D, ZNF654, KANSL2, PPIA, IL17RA, ITGB8, NKAP, ZNF263, FAM177A1, ZBTB6, DGKE, TMEM230,
NRN1, GPR158, TRMT2A, EEF2, PPA1, SCAF1, PJA1, HECTD3, DCTN2, ANLN, TSN, RPS6KA4, ZNF318, RPL24, DKK1, SLC30A4, CISH, SLC35F5, KANSL3, VDAC3, DPP8, BAG4, UBA7, FAM53C, PSMG2,
IGLV1-47, ZC3H11A, SPIN3, CLCN6, SATB2, UFM1, PAFAH1B2, OTUD7B, GAREM2, ATF5, PLXDC1, C5AR1, ANG, SLC16A13, PARG, PJA2, C5orf15, FOSB, PDS5A, ZNF25, CYP39A1, MCM10, FLYWCH1, FBXO4, AMMECR1L,
TJAP1, HSCB, OSBPL3, LRP3, JMJD8, THSD7A, MT-CO2, ENKUR, OSR2, USP30, RCN2, DNAAF10, EPHA4, ARPP19, COIL, SLC25A45, CHN2, TEX48, TXNRD2, TSR2, C3orf49, NFKBIA, RBM43, PNISR, ZNF554,
MRPL20, IDE, LRRC8D, LYPLA1, STX5, LRRC31, ASCC3, RPL27A, TMEM229B, RGS2, KAT2B, MTMR2, TFDP1, POLR1A, CCDC134, TTYH2, ADAR, SLC2A1, CIAO3, EIF4H, GLI1, NDUFA12, SP7, RPL38, RIMKLB,
TAF12, SLC40A1, TFAP4, CCT8, RIMKLA, ABCC3, TMEM109, GPR146, QRICH1, EVA1C, POLR1H, UQCC6, PKP3, CFAP141, ZFP41, STYK1, PRPF31, ZNF594, KDM3A, MAP7, NOL4L, RAB30, FBXL18, SOD2, EIF4G2,
SDE2, SKIC8, IPO4, ABCD4, TMEM125, MAML3, TM4SF5, ARSB, IGHE, IER3, KLHL42, TECPR2, MALRD1, PALM, ATP2C1, SLC39A5, ALOX5AP, FBXL3, SH2D4A, FAM120B, DHX33, BBOX1, TSEN34, CLASRP, TBC1D15,
DUSP12, ATG5, CASKIN2, TMEM126B, NELFB, BANF1, CWC22, ITIH4, CPNE8, SNU13, ENO3, DESI2, LMX1B, MIMS2, ABCB8, SLC22A9, UBR7, TTLL10, PCCA, SAMD11, USF3, DPH3, SLC31A2, TMEM60, CD81,
NSUN5, CNOT4, PSD3, HSP90AA1, MRPL54, JPH1, PRR11, CRB3, ISLR2, NUP160, LYRM2, LMCD1, CCDC106, TMEM129, GNB4, ALDH3B2, TMA7, DHFR, SAPCD2, ZDHHC7, CENPP, UBXN10, UBA2, CYB5B, APOLD1,
MSRB2, USP11, ERMN, PSEN2, BNIPL, GTF2E2, TMPPE, TRAF7, TCAF1, TMEM256, CLPX, GXYLT2, WNT10A, MYEOV, SLC25A40, ZC3H3, N4BP2L2, DERPC, NUDT2, TMOD3, ZBTB21, MYO15A, PAFAH2, KIF3B, CEP83,
FDX1, ZNF766, DMAC2, ACCS, PPT2, XKR6, RRM2B, GNAS, RMP64, H1-10, TMEM87A, TXNDC15, CCND1, RPS20, NAGS, LARP6, CCNJ, ARHGAP11A, RSPO3, SLC35B3, RPL35, CCDC88B, AASDH, LAMC2, FZD1,
ZNF625, SOD3, ARHGAP4, IST1, GNAI3, RRM1, MBNL1, ZNF771, PYGB, IDH3B, ST7, YDJC, P4HTM, GADD45A, GNA13, CCNL1, RFC1, MACIR, LCAT, RIOK1, WSB1, KCTD9, PRCC, C6orf120, EMC8,
ARL5A, HSD17B2, GINM1, PPEF1, CCDC149, KDM1B, DEDD, SLC39A11, DGLUCY, ORMDL1, ZNF217, ZNF613, PLCD4, SRRT, G2E3, MORN4, GARS1, ZBP1, TAF5, SCML2, HLA-DRA, TTYH1, ARPC5L, MICALL2, DDX19B,
VPS11, VCF1, AK2, TRAM1, OPRL1, PSME3, H2AC20, FMO5, RPL28, TBC1D23, CCT5, RGMA, MTMR7, CEP85, KIF14, PTPRK, GPHN, OGFOD2, MLF1, HS2ST1, CNOT10, OAF, NDUFB7, CCDC175, CNN2,
WDR53, PPP3CA, SMG1, DDAH1, C8orf58, COQ9, GTF3C4, ATP8A2, DNAJB2, KCNH5, ZNF703, FOXN3, CPLX3, AP4S1, MPIG6B, TOLLIP, DRC10, CHD6, GID4, ZG16B, PAXBP1, HEATR1, AAMDC, CDAN1, EPCIP,
ANKS6, SRR, CCN2, FASTKD1, NKIRAS1, RPF1, FUBP1, EIF4E1B, APPL1, UQCRH, TENM2, TBC1D10B, RBM19, ATP7B, VWCE, DEPP1, ZNF555, RAB25, HAS2, TTLL1, DDX21, CLDN6, SOCS7, CFAP144, LRIG1,
TIPE1, HMMR, EPHA10, BCS1L, LBHD1, RNMT, RBM5, PGC, IGKC, KHDC4, BRF2, LMLN, DDC, PI4KB, MICB, CHTOP, TXNDC16, THRA, WIZ, MEIS2, IQGAP1, NANP, MTMR9, MIEN1, COL20A1,
KLHL18, BFSP1, ZNF227, PNMA8C, OTUD6B, CCDC152, CDK13, LIX1L, ESRRG, RAP1B, GNAL, LGALS1, ELL, TMEM141, CYB561A3, UBE2V1, PTPRG, PECR, GEMIN8, EHMT1, VCF2, ACTB, KLHL11, OTUD3, CSRNP3,
NUBPL, FUT8, EXOC7, PTCD1, ZRANB2, PLP1, DNAJC28, PHF11, FNDC3B, SRSF11, GABRB2, ANKRD27, ADNP, CBLL1, SORD, OBSCN-AS1, AHR, MYH9, TMEM92, ASH1L, SDK2, CNTD1, GRPEL2, LYSET, MIB1,
GNPTAB, PLPP7, ZDHHC12, GPSM1, EXO5, PSMA5, SNX21, ZNF221, BORA, OAZ2, ENPP5, POLR2D, THUMPD3, NBEAL1, NCAPD2, SOX13, INTS11, SLAIN2, PCGF3, DNAJB12, NOL3, MVB12B, C1QL1, PACSIN3, DLGAP2,
WDR38, ZNF484, CENPW, ZNF26, KLHL22, NPIPB2, ANKFY1, LARP4B, SKIC2, TRAIP, RASA4B, CYRIB, SHROOM2, ZNRF1, HELZ2, ATG16L2, HES6, CALM2, CFAP126, SOX17, HOMEZ, DOK1, JUNB, NANOS1, PCBD2,
ZNF430, MKKS, ISCA2, HS3ST3A1, MTF2, HAX1, BCL2L2, PYURF, IRF7, PLPP3, EIF5B, CGNL1, USP19, SYT11, ZNF92, TESK1, FBXO30, ZNF730, NEIL3, RAF1, ZNF8, PSMD10, KIF22, PRR9, ODF2L,
UCK2, RASL11B, BRCA1, PCNP, NRG1, ACAP3, SPHK1, ZFHX4, TYW3, EGLN2, RDM1, GPC4, PCED1B, PDCL3, ATP5MC3, LUC7L, TOB1, C10orf143, SRGAP2, TCF7, KDELR1, MCAT, FAM117A, STC1, NAIF1,
FAM111B, ZNF607, MAFK, ADAM32, ERVMER34-1, ART5, PRKAR2A, SELENOW, ZDHHC9, MLXIP, PFDN4, APIP, RPS27A, ESAM, TGFBR3, DHX34, CENPS-CORT, PRDM1, LRRC71, ILF3, PDCD5, SLMAP, TYW1B, LAMC1, ZNF711,
CEP41, ENOSF1, PRRG2, B3GNT7, SAT1, ENPP4, KCTD11, LLGL2, BAIAP2L1, CPNE7, ZSCAN5A, SRP14, NDRG3, HLA-C, TMEM175, COL5A1, SYTL3, ZNF211, PSME3IP1, TMEM222, GRID2IP, H3-3A, DUSP6, ERMARD, INSM2,
DONSON, CIMIP6, BRWD1, RNF141, HID1, MAPKAPK2, ALOX12B, ANKRD49, WRN, C9orf72, BMI1, BIVM, THOP1, PAQR3, CC2D2A, SEM1, SLC25A32, AKR1C4, DHX9, CRBN, CUL3, SLC44A1, TMEM132B, GPATCH2, NEU1,
TRIAP1, CDK2AP2, FOXF1, RAB3D, ANKRD17, TLE2, POLQ, B4GALNT1, SMARCD1, NOMO3, CDC42SE1, AKAP10, ITFG2, HRAS, TNFSF13, DUS2, FAM76A, PTPRJ, TPRN, RPP25L, DAXX, AAK1, HDAC10, TKFC, ERICH6B,
SNX19, GMPPB, S1PR4, ADD3, ATXN2, PNPO, METTL25, GEMIN6, CROCC, SH3BGR, SEC61A2, SLC19A3, CENPE, ELL2, C19orf33, DRG2, ZNF345, PC, TMEM212, ABHD2, S1PR3, TMX1, NAA60, TNRC18, RMDN3,
SPDL1, KPNA4, SDF2, ATAD2B, CD1A, RABL3, KCTD3, TTBK1, ZNF408, TM9SF2, RAB3C, IRF1, FZD9, MASP1, CCDC163, MGST3, PKD2, HNRNPAB, MASP2, FBXL6, STAT2, CREM, PMPCA, CYB5R1, DUSP7,
MAP1LC3B, CXCR3, COPE, BRD10, EDC3, KCNIP2, SEL1L3, RETREG1, MYCBPAP, KRCC1, SEC24A, MPHOSPH9, ASL, PHACTR3, ZNF516, TSGA10, NYAP1, MACROD1, TRPM4, HECTD4, BIRC5, MRPS15, MICALL1, ARHGAP30, MAP9,
ERVK3-1, PKIB, COX18, PLEKHF2, GPR160, CTNS, ESYT1, STPG1, ERRFI1, NREP, ANKRD53, PDP1, UNC80, DHX16, RMND5A, PSMD8, KIF21A, MGST2, GIT1, FYCO1, SORT1, MYO9A, DPH2, REX1BD, CALCOCO2,
ZNF860, PIK3AP1, PHC1, RASIP1, TTC7A, ADAP2, TFDP2, GPAT3, ZNF274, DPY19L4, PES1, LDB3, RBBP8NL, EMC10, ZC3H4, CIBAR1, ARPC4-TTLL3, C22orf39, FOLR1, SUFU, ATP6V1B2, CD24, MFAP1, MARCHF5, SLC25A26,
COA4, PDE11A, ZNG1A, RPL5, CADPS, MRPL18, RIC8B, GPBP1, B3GALNT2, KCNK3, FOXA2, MRPS34, OTULIN, SDCBP2, KLHL8, MCMDC2, SLC25A6, INHA, VPS51, WHRN, AGPAT1, TBCD, MED16, MIEF2, EPOR,
NRSN1, RAB5IF, MOB1B, MALT1, AHNAK2, UNC13D, TEKT1, UBE2S, ARL14, TXK, CYP2R1, GCGR, NEK8, POU3F1, AFMID, SLC25A12, BSDC1, POMP, FAM185A, HOPX, TSPO2, SERTAD1, RSPH4A, HES1, SPMIP4,
ALDH9A1, COL2A1, NACC1, FASTK, ZNF223, MVP, DPYSL5, VWA8, CELF6, PRKCH, PRAMEF2, TYMS, TMEM62, ZNF121, IRF2BP1, CAMK2A, SLC30A7, PCK1, RIF1, DISP3, CDH18, TRIO, SUV39H1, MT-ATP6, EXTL3,
SLC35F3, CDC14B, GALNS, PPP2R3B, NICOL1, CHD3, PTK6, CHAC1, ITM2C, ABHD17A, CTSD, UBR2, MGA, IER2, HECTD1, ABCA2, FAM222B, FBLN1, RBM22, PLGRKT, AGPAT3, TMEM154, IDH2, PERP, GSAP,
IMMT, LLGL1, IL17RC, PMVK, IREB2, MAP3K14, TMEM40, VPS13D, PDZK1, RNF135, GGH, DBF4, MRAS, SMIM14, MEST, FBXO42, PON2, SRP54, HYCC2, LDHA, BARD1, AMT, DPY19L3, URB2, BLTP2,
SH3D19, C4orf36, HRH1, ZNF701, TMED9, ZFP30, RBM42, NAF1, SPATA6L, CFAP92, ZHX2, SLC46A3, DMXL1, CCR7, ANK1, NMUR1, GOLGB1, SESN1, MTNR1A, PLIN2, FEZ2, CLNS1A, DCTN6, TMEM9, SEL1L2,
RGS7, PRDX5, MAPRE1, TAB2, TXNIP, PDXDC1, IL4I1, HSDL2, KIF7, ZNF550, TOMM22, DPPA2, CNBP, TLR6, KATNB1, ZCCHC7, ANKHD1, YOD1, CNTROB, RNF25, THBS4, ZC3H12C, MEAF6, TSPOAP1, AHSG,
NFATC3, ASPM, PEX19, ETFRF1, CDC20, OST4, TUBGCP3, NACA, KPNB1, HNRNPA3, RHPN2, CNRIP1, SULT1C4, BACE2, ADGRB3, MAP3K3, STARD7, CAPZA1, MAGEF1, FANCL, CFAP61, CYP2J2, VANGL2, SNCB, STK33,
TSPAN1, GNL1, IFNAR1, RPL34, CENATAC, RHEBL1, BAHCC1, CSGALNACT2, CMTM6, SF3A2, YWHAH, RNF185, G3BP2, BTBD3, PGAP3, NPC2, CCDC196, DDX11, NDEL1, RNASEH2A, EFHC1, ARCN1, C4BPB, ARID5B, GADL1,
SSBP2, IMPA2, TM9SF3, OTUD7A, EPS15, PLS3, DHRS7B, MCC, PELI1, UBE3A, ECI1, CARM1, LCA5, SPATA4, SHBG, PCLAF, RNF215, CARINH, MTERF1, PKNOX1, RAB3IL1, MND1, ZP3, DDX51, MOAP1,
CIMIP5, HPCAL1, TMEM150B, MED12L, VWA5B2, OSBPL5, TMEM14C, UQCR11, MT-ND4, LEAP2, NCBP2, PDZD7, CCNYL1, EARS2, TTC39C, SLTM, SPRED2, SMC2, S100A1, STK25, SORBS2, C9orf43, GFI1B, CKS2, DAPK3,
SARM1, PSKH2, CLDN4, SLC12A4, UNC79, FCHSD2, CERS4, PLEKHO2, HSPE1, PIP5KL1, AKNA, ARFRP1, COPG1, CREBZF, SCRN2, ARSF, TMCC1, SEMA6A, EXOC6B, SHC1, RGS22, ZBTB42, C6, ABL1, PSMC3,
BNIP3, CAPNS1, PCED1A, PDXP, CYC1, MAP3K2, CNTN1, RAB29, COPS4, NFKBIB, MMP24OS, PUS7L, MCFD2, CPSF2, CASD1, SCAMP1, PPFIBP2, SLC22A17, RINT1, STATH, PLCG2, C11orf91, ZNF48, TCF7L2, RRP15,
NLE1, G3BP1, AKAP12, MPND, LDHD, GLIS3, NSUN4, STAR, PPFIA1, ZNF440, DRC4, SIRAL2, ADPRM, MRPS18A, WRAP73, STARD13, KLF5, STUB1, PLCE1, ACBD4, ACAA2, UBR5, GALT, NAPRT, KMT2D,
CPVL, FBXO25, OR2I1, IKZF3, GRWD1, COQ5, SANBR, TMEM33, SIVA1, PAXX, GOLGA3, ZC3H18, WASHC2A, ZBTB7C, DRAXIN, PLEC, TCEANC2, ARID4B, CIAO2A, CCDC62, ADCY3, SGK1, RBKS, INPP4A, RPH3A,
STEAP3, PTPN2, PFKL, ADAM15, ETV3, VPS13A, MCU, TFG, CNR1, PSMD9, SLC2A10, NR1H2, ZNF444, INTS15, ABHD10, ATN1, AKAP7, ADPRS, PHLDA2, ABTB1, STK3, PNMA8B, AQP6, CPED1, DNAH11,
METTL25B, AFG3L2, RNF31, RCCD1, FOXP1, RALGPS1, NUS1, LMAN1, LPAR2, KLC3, RAB14, ABCC10, RCOR2, BTBD6, NDUFAB1, CEP57, ALOXE3, TRADD, TAF6L, JOSD1, UEVLD, TXNL1, MAPKAPK5, PROSER2, ATP2B4,
SAMD12, ERAP1, GIT2, PEX2, SPATA33, TIA1, IRX6, RABEP1, UBA6, CBL, PRPF39, HACD3, LMTK1, ABCB9, NFATC2, ADH4, DUSP28, LNPK, FGFR3, ACTR10, ADPGK, SAYSD1, MAP3K20, PHACTR2, CTU2,
CHD2, TRAF4, ARF5, RASGEF1B, CBR4, GRAMD1A, RGP1, POU3F2, ERVW-1, SLC22A10, FOXJ2, SGTA, PLCB1, BRD2, ENO2, ZBTB41, AZIN1, PIF1, ACE2, SLC7A7, MXD4, CNOT2, HARBI1, MCRIP1, TPRA1,
ANKRD12, UBL5, GATA6, TF, RNF115, MTAP, NAT8, LRFN4, LIMA1, RBBP9, SCN7A, SH3BP5L, PYCR1, SWT1, VTA1, SMAD6, ATP13A2, PGRMC1, MAN2A1, RAB3GAP2, PRODH2, C2orf92, DYDC1, SPIN4, SPG11,
BUB3, WDCP, RAB4A, PIGQ, NMRAL1, MRPL53, NSFL1C, PPP2R1B, MRFAP1, PCDHB16, CSTPP1, FSCN1, GLCE, GSTO1, CHMP4C, ZDHHC20, KEAP1, CYBC1, CETN2, ZFYVE16, SIK3, ACTR3B, ARSL, ZFAND4, PNO1,
RPS12, PARP16, PAIP2B, FANCG, UBE2E1, RPL22, UBE2V2, JPT2, ZNRF3, WDFY2, ABHD5, AURKB, ZMYND10, TSPO, DAZAP1, TMEM144, MLF2, PIK3C3, CYB561D1, CAGE1, STARD9, GPRC5A, KCNH1, MDH1, RFK,
LMNB2, USP1, ZAR1L, FAM107A, TBXAS1, TMEM87B, MMACHC, CLIP2, ZDHHC8, GTF2H3, VAV3, ALDH6A1, EXOSC10, RPL26L1, CCR3, EFL1, LEPR, PHKG1, FKBPL, CD46, TMEM54, HDAC9, TMEM254, FSAF1, ETV2,
FMNL2, BRINP1, CMC1, SPRTN, MAP7D1, RNF26, VPS35L, DUSP1, SIN3A, SMARCC2, WBP2NL, CAST, CNN3, CSE1L, CLHC1, TRIM56, CCNH, BYSL, HUWE1, PFKFB2, E4F1, EPN3, NDUFS6, VMAC, DNAJC30,
EPN1, NEO1, ROCK2, FEM1A, CHDH, LRP4, GPR171, DHX32, LDB1, UBA5, CNTNAP2, RNGTT, ADAMTS7, PSMD3, ABAT, CCDC88A, FIZ1, TSSK3, SNX33, ZBTB48, SPAG17, ASAP1, PCDHA12, CTDP1, NFATC4,
ADGRG3, CHRNA5, SRSF10, CUL7, BTN2A1, CLNK, RBM41, CDCA7L, CYB5D1, GRHL3, C16orf95, GDF15, ZNF296, NAA38, AP3S2, SSPOP, PRPS1, SLC2A4RG, SPRYD7, TMC4, PEX5, MIF4GD, RNF8, EMX1, TECPR1,
ZNF358, ASAH1, KIAA0930, TXLNA, BCLAF1, SHROOM3, NUDCD3, CPS1, F12, SDSL, RFX5, EGFL7, UBE2D2, ESD, PLEKHH2, NAT10, FCMR, ZMYND12, TMEM115, TMBIM4, HMGXB4, BTN3A1, CTCF, MELTF, NUF2,
HYAL3, ATR, NOTCH2NLA, TTC14, ACP2, UBQLN1, HSD11B1L, LRRC32, ONECUT2, EML2, LGI4, RPS3, M6PR, TUBD1, TMEM8B, AGO1, CLK4, WDR70, UTP25, SCAF8, PAPPA2, KIFAP3, GCNT1, SOSTDC1, SP110,
STX17, KBTBD3, MIER1, XPNPEP3, TOP3B, KDM5D, TCTN2, DRAP1, SNUPN, KIF4A, MAPK15, PHF2, CELSR3, TTC9C, SRD5A3, MTMR4, VRK2, PGLYRP2, BTBD17, GRK6, PEX5L, CFAP43, CACNA1G, HNRNPF, EIF5,
ZSWIM4, RBMX2, RBM26, BABAM1, HAGH, POLR3F, POLR3GL, RIC1, ABCC6, DOCK6, ZKSCAN8, SIAH2, UTP6, MYL12A, TBC1D8, SRCIN1, HSPA12B, MBD6, SPHK2, IQCK, NAPB, NR2F1, ELAPOR1, HSPE1-MOB4, HAVCR2,
PNRC1, GUK1, NRG2, TBC1D1, ERG28, RPL21, SLC71A2, ADAT2, PKN2, CCDC71L, CCN5, ARL6IP4, FTO, IL13RA1, FBXL2, ZBBX, ADAP1, PNPLA4, GABRA2, SLC39A6, FBXO33, XPO4, ID4, NFE2, STRAP,
TIMM10B, MT-ND3, MSH3, ELN, PARM1, RPL10A, HNRNPM, SLC25A10, RRAGB, REEP2, OCEL1, WDR75, INTS12, ZFP37, GOLIM4, RAB17, TRIM2, ALDH2, GFM2, VBP1, TAS2R14, TMEM79, FOXRED2, CCZ1, CEP164,
SLC29A3, SART3, ZNF552, HSPA2, GALNT4, MID1, METTL17, PLEKHA2, SERPINA11, FAM218A, NUP210, PXN, ACOT8, BLOC1S4, NLGN1, LIG4, POLR2E, HSD11B1, HSD3B7, PSKH1, RIN3, PRPSAP2, AREL1, SNRPD2, FBXL16,
TTPAL, KLHL12, ITSN1, FUCA1, DYNC1I2, WIPI1, RCC1L, KCTD6, NT5DC2, NOP56, HEMK2, CYTH1, ADNP2, KDELR3, SLC9D1, NOVA1, BRAP, SLC9A2, CRYBA1, SARNP, ZBED6, GEM, CPLANE1, NUDT12, C11orf98,
PLEKHM1, CENPO, TPR, ARMCX6, DBT, CHD9, CADM3, ZNF670, REEP6, SECTM1, RPL13A, GOLT1A, LDLRAD3, MT-ND1, PDE9A, TSPYL1, ELOVL2, KDM4A, ZNF670-ZNF695, QTRT2, PRKRA, PPP1R3F, PRPF4, OAS3, SCN2B,
ZNF527, ZNF276, OVOL2, ZNF337, H2BC11, PIK3R3, NODAL, FBXO32, TRIM29, NFIA, RALBP1, USP7, GPR141, GPLD1, PRLHR, TANGO2, LSM14B, ALG10, RNF111, PCYT2, MTMR10, SNCG, PTS, PDE5A, HMBOX1,
POMK, EBPL, HNF1A, PPP1R9A, SLF1, BROX, MYORG, CHD1L, CREBBP, SMCR8, UBE2G2, TROAP, DIMT1, AZIN2, IZUMO4, CEP162, ASRGL1, LIAS, MTNAP1, NAA25, CRTC2, CDK1, SLC20A1, LRTOMT, NRDE2,
EML5, CNN1, CCDC167, MYL12B, FAAP100, TRGV3, USP36, LRPPRC, FAF2, OGDHL, WDR31, ACAT1, GAK, R3HCC1, ING5, PNPLA7, UNC119, CD47, TMEM201, TGS1, DNAJC27, UGT2A3, CACNA1I, HNRNPD, PKIG,
ELOVL7, IFNGR1, KNTC1, MPZ, PSMA6, CCDC22, ANKRD52, TBCB, RUBCN, ZMYM4, RHOBTB1, EXOSC8, MRPS12, RSRP1, ACSL6, TMPRSS6, NASP, ZNF573, PSMB3, CFAP298-TCP10L, FGF11, PRMT2, NIT1, MAMDC2, SPICE1,
EIF2B1, PIP4K2A, CHMP1A, TTR, UQCC1, NUDCD1, MAP2K6, GSTZ1, DAB2IP, WRAP53, TMEM63C, TMEM200B, CAPN2, TLL2, EFCAB14, RAD52, VPS37A, POLR2J2, CXXC4, MSI1, CFB, S100A4, IER3IP1, ZSCAN10, SNRNP48,
SYNJ2, CAP1, CIB2, FLT4, MRO, EEF1E1, REV1, GOLGA4, NDUFB11, LAMA3, TAMALIN, MRPS6, PSMD11, PAAF1, SENP2, UAP1, RPL36AL, UBAP2, HOXA4, USH1G, TADA2B, OLR1, KIFC2, KBTBD8, SPAG5,
RRAGA, YY1AP1, RAI1, KIF2C, TRIP10, DIDO1, BOLA3, HOMER3, ANGEL1, BCKDK, TBC1D31, E2F6, HINT1, FAM13A, SOX6, PTPRN2, DSCAML1, ZNF653, IRX3, SSNA1, SLC9A1, CFDP1, WDR45B, RGS6, TPST2,
STEAP2, NUP205, LRPAP1, TMEM18, CAPN5, KRIT1, KRT10, NQO2, NPAS1, IQSEC2, CCDC178, BARX1, PRDX4, LACTB, RPL37, FILIP1, PIGC, ZNF593, COX14, AGBL5, ZNF32, TEX14, FHIP1A, TMEM65, DGCR8,
ZNF773, GNGT2, ZC3H13, CHD7, RNASE4, EVL, CCDC148, RBMXL1, PAGR1, GINS1, SYCE3, UQCRQ, HMGB3, ALKBH5, HOXC13, CCM2, SDHAF4, IFT22, LCK, IMPDH2, ADCK5, NSUN7, NPHP4, ZYX, CCDC85C,
GCN1, NDUFV3, MOV10L1, PDZRN3, STK35, TMED4, YTHDF3, ABCB4, C11orf65, STAMBP, TASOR2, UNC5C, ANKRD2, TSPYL2, PABPC4, ZCCHC24, GSK3A, ATP5MG, VWA3B, EIF4EBP2, ZNF569, CHERP, HLA-F, TLN2, TNFAIP3,
WDR35, HAUS8, TTC21A, HMGN5, ZNF335, RPGRIP1L, AMFR, TFRC, C17orf113, USP21, EXOC1, BNIP1, FBXO24, AFP, DNAAF11, DNM1L, RPUSD1, RBL1, PRRC1, SESN2, HSPA4L, LCOR, ZNF507, POC1B-GALNT4, OTUD4,
SMUG1, AP3D1, E2F8, VPS26C, FZD4, CADM1, GTF2H5, SOWAHC, YBX1, HCN3, USF1, UBC, AFF3, ZC4H2, MIGA2, SCNN1D, USP18, MACROH2A1, LGR4, KIAA0586, TIMM8A, HDX, EPS8L2, CCDC12, MOB3A,
ETFBKMT, ZBTB38, PHPT1, ACBD7, NOXO1, AARS2, PLPP6, CD96, PTGIS, SLX4IP, TMEM39A, CHURC1-FNTB, SLC23A1, PDLIM5, CEMIP2, RPIA, TGIF2, PRICKLE2, BPIFB1, DUSP22, S100P, TOMM70, NCBP2L, MTPN, EDA,
KIAA1586, NKAPD1, ROMO1, FTH1, ARHGAP9, PIGZ, EPHX2, ZNF81, AADAT, CREB3L4, ALKBH3, ZFR, COA1, PCYOX1L, ZNF69, GMEB2, ACSS1, CCDC88C, ZNF521, TMPRSS5, KLHL41, STAT3, INHBA, GTPBP10, MAN1C1,
EIF6, SERP1, PIGP, TRGV8, FBXL19, HERC4, GDI1, BEAN1, MYO1E, MRPL32, SIX2, MAPK1, SFSWAP, SYNDIG1L, EIF2AK4, BRI3BP, ZNF20, ZNF143, GRIN2C, DPF1, TSR1, STX1A, CFAP410, CCNB1, ZFYVE9,
TENT5A, NAA50, RTN4R, ETHE1, MMP7, CSF1, RAP1A, GIGYF2, ALDH3A2, DLG2, DNAJA1, YPEL5, SCN2A, XBP1, PCDHGC3, BCAS3, ZNF12, ANKMY2, GABBR1, AKAP9, FHL3, PPP4R3B, SRRM3, IGHD, TCN2,
SBDS, MCM3AP, HOXA6, AKIRIN2, UNC5A, NFKBIZ, SCAMP2, CHTF8, ZNF775, MC3R, VAMP7, CENPI, SLC17A9, VPS54, C1QL3, GPR78, BPGM, PID1, USP37, CZIB, DCTN1, ITGA3, GSTA4, NHLRC2, ITPR3,
STEAP1, MALL, AMN, TMEM150A, SLC19A2, UCP2, CALR3, ZNF512B, FRRS1, POLR1F, FAM91A1, BAK1, LARS2, PPM1D, GLRX3, KARS1, SPIN2B, DOK2, NUFIP1, ZNF185, TMEM82, KMT2B, ARAF, MTHFD1, HS6ST1,
RPL37A, PRKCD, MTREX, TAL1, BCAS4, FAM222A, CEP128, PFN2, ZNF426, BCL2L13, MRPL58, ZNF141, IFIH1, AK9, KCTD5, SELENOO, ENTPD6, WHR1, TP53BP1, GTF2A1, EPN2, SULT1B1, DOC2A, TMSB4X, GRINA,
GSK3B, UPK3B, FER, LAP3, H2AC4, TGFB1, OPA1, ZBTB34, RPS29, IL17RE, SYTL5, KIF12, SLC2A9, KIFBP, CD63, CMTR1, IL2RG, GALNT3, VCPIP1, SH2D3C, TSPAN15, TOR3A, NCAPH, ABCD3, PLA2G6,
TEX46, A1BG, TRPM1, SEMA4F, BANP, DNASE1, ELAPOR2, FUT4, CDYL2, SH3BP1, ZNF599, KAZALD1, NEIL2, DPAGT1, ACAD9, CD200, TGM2, CAMLG, CPB2, AXIN2, NNMT, EGF, CHMP4B, GAN, CSNK1G1,
ARID1B, NSD1, PIERCE2, NSUN3, ACAA1, PHF7, ARHGEF10L, COPB1, MPZL3, ZNF398, ORAI3, SERPINB6, PTPRM, GON4L, NDUFA5, POFUT3, CCNY, GFM1, SNAI3, GFPT1, SH2B1, C19orf44, KIF23, TMEM219, NUCB1,
P4HA3, ZFX, EXOG, MCOLN1, PDCD10, WDR91, SAC3D1, HECW2, ENTPD7, MYO1C, OGFOD1, OCC1, FZD7, CAMSAP2, CUL4A, REXO1, CA5A, GPNMB, ZDHHC23, POGK, CDH9, RBBP5, LIMCH1, DCPH1, CDK3,
TBL1XR1, ATAD1, GADD45G, TUBA1A, IGFBP3, TDRD12, SYT8, ZBTB1, BDKRB1, MT-CO1, NAT14, ARG2, FMN1, PSMG1, GOLGA8B, ATP5MJ, SMAD2, GATAD1, COL18A1, CCL27, CCDC68, ZNF530, ST8SIA5, ITPK1, GTPBP3,
U2AF1, FAM117B, ADAMTS19, CLMP, ATRNL1, PHYHD1, TMEM38B, PANK4, CD3D, TEN1, MRPS21, LILRA5, PTPDC1, GSTCD, ZNF572, CYP19A1, PRR14, EIPR1, CRELD1, IL4R, ATP5F1D, YAF2, SPTY2D1, SRXN1, PLD2,
ALPK2, NABP1, CC2D1B, PABPN1, TMEM242, UNC13A, ARPC3, RBM7, NEK4, TXLNB, WEE1, SNRK, PML, RICTOR, KCND3, RASL10A, TMEM250, PIP5K1C, HDAC6, UBQLN4, LRFN2, PTDSS2, FAHD1, PSD4, KCMF1,
ADRB1, INTS4, AP1M1, DHRS1, CD28, SELENOT, SRRM1, MGST1, ATAD2, ELOB, DMRT2, FBXO8, LMNA, ANKS3, GCA, PALS1, KCNJ4, CDK5, ZC3H8, SLC25A28, PIAS1, EPC1, MST1R, KLC1, DHX38,
NPRL2, MME, PAXIP1, SNX31, MAT2A, ITK, BMP8A, GNA12, DNAAF8, ICAM3, MICAL3, DERA, EMC6, PDCD4, BCL9, EFCAB11, DNPH1, DCAKD, PIH1D1, MSX1, IGHV3-64, IGFBP1, RALGAPA2, ZNF714, C11orf24,
SYNE4, RPL7, SENP1, CCDC184, DYNC1LI2, ASF1B, CSNK1A1, SCN1A, ACOT11, GATA2, ZFP69, MRPL21, MBD3, TIGD3, ANAPC13, NR3C2, RDH11, AHCYL1, EPCAM, AGGF1, ATF6, CTSC, PCNX4, IGF2, COMMD4,
HAL, MXI1, SLC34A3, SPEF1, SRSF4, HIBCH, EEF1D, SCPEP1, SYPL1, DISP1, UCHL3, PTCRA, LYPD3, EN2, RAB21, PPCDC, SELENOK, SCFD1, NOL9, MYZAP, KLHL28, TPD52L2, NR2F2, CENPH, NAPA,
PRKCG, ITGB2, MBLAC2, AKT2, INTS1, STX16-NPEPL1, TKT, ZHX3, GTF2H4, ZNF827, MKLN1, TRAM2, CCDC83, POR, TAF13, CHCHD5, ATIC, PARD6A, TSC22D3, AGO3, GLUL, MKI67, STRA8, CASP8, AKAIN1,
DMGDH, TFPI, PALS2, ZNF713, EVPL, GPI, SLC5A3, CIT, CDKL2, UBE2Q1, CAV1, ABCE1, AKAP8L, MFAP3, RIMS4, CHORDC1, CYGB, ARHGAP18, MTRF1L, TXNDC11, NSMF, BACH2, DBN1, FBXO45, NANOG,
KLRG1, GGA3, EXOSC9, MBNL2, MAP3K8, SLC37A2, ABCC12, DEGS2, MRPL55, TMCO6, PLAC1, TUBA1C, OPLAH, GUSB, DMPK, CDC27, XPO7, UGT2B4, TTC6, UVRAG, NOB1, MEF2A, MAIP1, APP, LEMD1,
NDUFA6, SEC61B, CNDP2, MEX3A, MYOT, RGS18, ZNF846, JPT1, RNF44, PBK, ZNF683, LETMD1, ZFYVE28, ATP5PB, POLR1G, RPE, ZNF286B, DCAF5, HCST, ZNF646, PSMB8, PDCD2, IER5L, COMMD7, C21orf91,
CDC5L, DUSP4, SNRPB, ECE1, TM9SF4, COPS7A, GPR107, MEF2D, ADAM19, RDH5, ERP27, ZNF71, VSIG1, SMARCA4, TPD52L1, ZNF519, CTTN, STX6, ERBIN, SPAG4, PPCS, OSTM1, GLB1, SDK1, CCDC25,
ZNF668, NAPEPLD, GPHRB, DMKN, COQ10B, ZNF324B, LRCH1, NFASC, TRIM74, RANBP3, DAB2, UBA52, ANKRD26, PGAP6, LEFTY1, KRTAP5-5, UBALD2, SHF, IP6K1, GAPVD1, ACBD3, SSR3, ACOT9, MLYCD, CREBL2,
OAZ1, ZNF511, ETAA1, MAN2B2, DARS1, TCIRG1, TMEM114, CCDC177, C8orf44, GMPR, HAPSTR1, NLGN2, FADS1, IFNAR2, FKBP5, TRIM27, SPOCK2, TMEM253, TMEM64, USP35, GLI2, FBXO36, DARS2, PTMA, NDUFAF2,
CALB2, CCDC71, GART, NOG, PLCH1, MDM4, PER1, HELZ, LNX2, MAP3K7, SLC25A22, RSPH3, ISYNA1, JMJD1C, THOC5, RBBP8, ZCWPW1, LZIC, RCBTB2, SNTB2, NMBR, PHF1, PLK4, RIC8A, PTPN11,
RAB3A, CCDC186, IQSEC1, DDX50, UPK1B, GFOD1, TRMT6, SRSF2, RPS6KL1, KPNA6, VPS37B, BCAR3, TRIM36, ZNF239, ZNF688, ELMOD3, CHTF18, MARK4, TMEM63A, TEFM, GORASP1, PLIN5, CCPG1, CD36, FOS,
FBXO39, SCAMP5, ORC4, KBTBD2, ZSWIM2, PWWP3A, KLF6, CLYBL, MISO1, LHFPL4, ATP5MF, TRUB1, SSR2, C5AR2, FAM86B1, TIMM9, CPSF4, ARHGEF11, WWC1, TRIM69, DUSP15, CD82, TSPAN14, HMG20B, SRF,
TAF4, CDK14, MXD3, TIAM1, YTHDF2, NUP133, CHST9, CCNB2, GMDS, PLA2G4D, TRIM47, C2CD4C, NRBP2, CREG1, CDNF, TBL2, STK31, COMMD6, AKAP13, ZNF182, MAP1B, MATK, MIMS1, TMEM134, RCBTB1,
TSTD3P, C5orf24, ENO4, MSTO1, SRP72, BEX5, TXNDC9, EP400P1, CRY2, ACADVL, ATP6V0A1, SUGCT, GTF3C6, MKRN3, GPR37, AZI2, SEMA3E, WASL, NDUFAF8, CD248, DGCR6L, BCL7C, PPM1F, TRIB2, USP32,
SLC12A5, AGA, PDZK1IP1, PROM2, TIE1, UNC93B1, ZCCHC2, RORC, PHAF1, CLEC3A, TACO1, RILPL2, TRIM71, CGB2, GATD3B, C18orf21, DRC2, RGS9, DR1, NHP2, FBXO5, FAM110A, PLEKHB2, ZNF587, PIAS3,
GOPC, DMD, ARV1, DACT3, KCNT1, TOMM6, XPC, PHLPP2, ZSCAN25, GTF2H1, MOBP, NIPSNAP3B, ZNF443, ADRM1, DHX29, CDK5R2, BARX2, STAM, MFSD12, PGBD5, RP1, SUV39H2, PEMT, MSRB1, SEMA3C,
ZC3H12A, STYX, IFT74, FASN, DCTN5, PRKCB, TRAV40, CES3, ZFP14, MYBBP1A, ZBED11, RPL32, LAMTOR1, NHERF2, H2BC18, PRRC2B, APBA3, RNF121, CDH26, NDUFB6, MTCP1, CHMP4A, ENTPD8, ZSWIM8, ATP8B3,
EXOC4, ARRDC3, CGB1, BCOR, GPT2, KIFC3, APEH, PRXL2A, POMT1, PCF11, RFC5, CABP1, RCHY1, DNPEP, ZNF214, NDUFA2, IFT122, VAMP8, ABHD14B, LASP1, CAPN7, LOC102724159, RNF220, LCP2, SEC23A
